gga-miR-1803
Gallus gallus, miRDB v6.0

Method: targets predicted by MirTarget, scored from 50 to 100; a score above 80 is most likely real

Predicted targets, score 80 to 90 (24):
- ADAMTS3 (ADAM metallopeptidase with thrombospondin type 1 motif 3)
- ARID2 (AT-rich interaction domain 2)
- C1orf167 (chromosome 1 open reading frame 167)
- CERS3 (ceramide synthase 3)
- CNKSR2 (connector enhancer of kinase suppressor of Ras 2)
- DCP1A (decapping mRNA 1A)
- DIPK2A (divergent protein kinase domain 2A)
- DUSP6 (dual specificity phosphatase 6)
- EIF3H (eukaryotic translation initiation factor 3 subunit H)
- FAAP24 (Fanconi anemia core complex associated protein 24)
- FRMPD4 (FERM and PDZ domain containing 4)
- GOLGA3 (golgin A3)
- GPR141 (G protein-coupled receptor 141)
- HOMER2 (homer scaffolding protein 2)
- LRRTM2 (leucine rich repeat transmembrane neuronal 2)
- MATN1 (matrilin 1, cartilage matrix protein)
- MTARC1 (mitochondrial amidoxime reducing component 1)
- NPAS3 (neuronal PAS domain protein 3)
- NUP188 (nucleoporin 188)
- SACK1F (scaffolding CK1 anchoring protein F)
- SAXO2 (stabilizer of axonemal microtubules 2)
- SLX4IP (SLX4 interacting protein)
- SRSF1 (serine and arginine rich splicing factor 1)
- TUBAL3 (tubulin alpha like 3)

Predicted targets, score 90 to 100 (13):
AQP4, DDX3X, ERCC6L2, MAP4K4, MBNL1, PCDH9, PDS5A, RALA, RIMS1, SERPIND1, SLC25A46, STXBP5, WNT2B

Transcript models since retired from RefSeq, score 80 or more (40):
XM_004937551, XM_004937554, XM_004940439, XM_004940442, XM_015273860, XM_015273863, XM_015273871, XM_015275673, XM_015276526, XM_015277249, XM_015277800, XM_015277805, XM_015277946, XM_015284765, XM_015284766, XM_015284767, XM_015284768, XM_015284769, XM_015284770, XM_015284771, XM_015284773, XM_015284774, XM_015284776, XM_015284777, XM_015284779,
XM_015284780, XM_015284781, XM_015284782, XM_015284784, XM_015284787, XM_015285994, XM_015286163, XM_015289489, XM_015290337, XM_015293618, XM_015294245, XM_015294246, XM_015297304, XM_015299362, XM_424275
